microRNA set: protein localization to nucleolus (GO:1902570)
Species: Mus musculus
Database: miEAA, GO Annotations indirect mature

microRNAs (28):
mmu-let-7b-5p, mmu-miR-129-5p, mmu-miR-1897-5p, mmu-miR-329-3p, mmu-miR-335-5p, mmu-miR-3471, mmu-miR-362-3p, mmu-miR-452-3p, mmu-miR-466d-5p, mmu-miR-466f-3p, mmu-miR-466h-5p, mmu-miR-466i-3p, mmu-miR-466i-5p, mmu-miR-466j, mmu-miR-466k, mmu-miR-466l-5p, mmu-miR-466m-5p, mmu-miR-466n-5p, mmu-miR-466q, mmu-miR-467f, mmu-miR-5101, mmu-miR-5104, mmu-miR-669c-3p, mmu-miR-669e-3p, mmu-miR-669m-5p,
mmu-miR-7013-3p, mmu-miR-7078-3p, mmu-miR-871-5p
